Organism: Drosophila melanogaster
Source: Gene Ontology annotations
Aspect: molecular function
Evidence codes: IBA biological aspect of ancestor

Genes annotated directly (1):
- LRP1 (LDL receptor protein 1): enables, IBA

GO term: low-density lipoprotein particle receptor activity
Combining with a low-density lipoprotein particle and delivering the low-density lipoprotein particle into the cell via endocytosis.
Identifier: GO:0005041
Synonyms: LDL receptor; LDLR activity
Parent terms: is a lipoprotein particle receptor activity
